Gene set: Negative Regulation of Apoptotic Process (GO:0043066)
Species: Homo sapiens
Database: Enrichr library GO Biological Process 2026
Set type: genes annotated to a Gene Ontology biological process
Resource: http://www.geneontology.org/

Genes (497):
FGA, LACRT, CXCR3, FANK1, RPS6KA3, KDM2B, PPT1, ASCL1, CEACAM5, STAT3, GSK3B, TNFRSF6B, CAV1, BCL2L2, TMBIM6, DSG2, LAMTOR5, ASAH2, HMGN5, CARD14, IL27, SCG2, TEK, FKBP8, DAD1,
ERBB2, CD74, POU3F3, TNFAIP3, CLU, BOK, ARHGDIA, MAGEA4, LGMN, HAX1, BNIP1, MAP4K4, IL27RA, PKHD1, TGFB3, PSEN1, ANXA1, GRK5, PTMS, EVI2B, HNRNPK, ICAM1, CX3CR1, ANGPT1, MTDH,
APIP, PTPRZ1, WFS1, HDAC2, MDM2, TJP1, PLAUR, BIRC5, DKK1, MGMT, SRC, IL15, HSP90B1, HYPK, TNFAIP8, CLCF1, ZFAND6, IL2, TFRC, PDCD10, ERBB3, MAPK8IP3, DLL1, VDAC1, PRLR,
ZNF268, BCL2A1, BECN1, SOD2, RICTOR, CD44, PRKCZ, ERFE, MAG, ANP32B, ANGPT4, RHBDD1, GSTP1, OPA1, AQP1, FSTL1, HCK, WNT16, BIRC6, SOCS3, BNIP2, NTF4, BAX, CIAPIN1, MTOR,
TMBIM1, TNFSF14, TFAP2A, TPT1, GRINA, TAF9, TAX1BP1, RB1, IGF1R, NTRK2, GATA1, DAB2, GLO1, NTF3, TMEM215, SHC1, PRDM9, CAPN3, SERPINB2, CX3CL1, HSPA1A, AKT1, PTRH2, HSPB2, SCX,
MCL1, GATA4, PRAP1, KRIT1, BIRC3, PRKN, FAS, HSPB1, IL6ST, PRDX2, NR4A2, COMP, BRAF, AXL, ALOX12, HSPB6, GDNF, SOCS2, CITED1, IL11, TMIGD1, SOD1, NUPR1, MSH2, NKX2-5,
CCL2, PHIP, GATA2, SH3RF3, BCL2, PRKCD, ASNS, LTK, TYRO3, SET, NFKB1, EBI3, HTR2B, HCLS1, API5, TNFRSF18, SNCA, CSNK2A1, PAK2, NGF, SPHK1, SFRP1, BNIP3, GOLPH3, HTRA2,
FGG, BCL3, TBX3, IL6, MERTK, TBX1, AZU1, TMEM14A, PINK1, BIRC2, PIK3CA, GATA6, NTSR1, MYO18A, TENT5B, PIDD1, DFFA, PROK2, HDAC3, SERPINE1, HSPA5, DDRGK1, TLE1, TAF9B, IGF1,
POU3F4, CDK1, FXN, BIRC7, PRKCG, TOPORS, SH3RF2, CAT, SEMA3E, CFLAR, HPN, MYDGF, GRN, SH3RF1, BAD, ISL1, ITCH, MDK, PRKDC, ARHGAP10, KHDC3L, CD38, TSLP, HSPG2, VTCN1,
NPM1, SOX9, PRKCH, CRYAA, DDX3X, LEF1, IL10, DNAJC3, BABAM2, HSPD1, PTK2, OSR1, BCL2L12, FIGNL1, IL31RA, IL13, CIDEA, MYC, HSPA9, ARF4, CASP2, SERPINB9, NKX2-6, PIM2, ZNF16,
XIAP, BAG1, PRKAA2, CLEC5A, ANXA4, MMP9, MT3, SIAH2, BCL2L10, LTF, GCLC, CSNK2A2, IL4, FZD9, IL7R, MAPKAP1, RPS3A, APOH, RPS6KA1, FZD3, IFI6, BAK1, ARMC10, TNFSF18, AVEN,
MAPK8, CRIPTO, IFIT3, IL7, ITGA5, SMAD5, F2R, LIG4, PAX7, MPO, MIEN1, PRR5, PRDX5, CAAP1, NDNF, DAG1, BAG4, IL2RG, BAG3, GREM1, KDR, SEMA5A, FLNA, PIM3, NME2,
TREM2, PRMT1, HIGD1A, VEGFB, NTRK1, FGF20, PDPK1, RNF144B, EGR3, VEGFA, SNX6, TFAP2B, RIPK1, DDAH2, FHL2, ARL6IP1, POU4F1, BNIP3L, PSMD10, ANGPTL4, RETREG1, STIL, BFAR, DHRS2, ZC3H12A,
SMAD6, PRELID1, SNAI2, FGB, BARD1, BCL2L1, ERBB4, CRYAB, GPRASP3, MAZ, NOL3, CERKL, PARK7, CITED2, ANKLE2, PLK2, PRKAA1, MAEA, DSTYK, MAPK7, UBE2Z, FOXO1, MRE11, GMEB1, IER3,
FCMR, CNTF, NAA38, UFM1, CD40LG, CBX4, SOX8, CBL, HDAC1, MED1, PRAME, AVP, ERCC5, ATAD3A, ZNF304, FOXE3, FATE1, NUP62, RPS6KB1, SIX1, SON, NAA35, WNK3, MAPK8IP2, YWHAZ,
PPIF, CIB1, HMGA2, PROC, CPEB4, NR1H4, LARGE1, FMN2, HIGD2A, CD28, AREL1, ATF5, NFE2L2, YME1L1, NFATC4, MIF, QARS1, COPS5, PAX2, AHI1, WNT5A, SIRT1, LRP2, AGAP2, SND1,
AKT3, THBS1, KIF14, TXNDC5, CFL1, PPEF2, IL15RA, ANG, TNIP2, MLST8, PIM1, SIX4, IL2RB, KLHL20, CLN3, CRLF1, PTK2B, NRBP2, TP53, PTMA, VHL, PIK3R3, YAP1, AKT2, ADAM8,
TNF, GHRL, MALT1, UNC5B, USP40, OPN3, RNF157, DNAJA3, CASP7, CNTFR, NUGGC, PRDX3, PDPN, ARAF, KRT18, SMG9, PAK4, DNAJA1, NOTCH1, FOXB1, HGF, XBP1, GAS6, TRIAP1, NCKAP1L,
HSPA1B, PIK3R1, LAMA1, TOX3, CDH5, FLT4, NAIP, PA2G4, PPARGC1A, WT1, RAF1, CREB1, GATA3, SHH, ANXA5, CEACAM6, ZNF830, TMBIM4, PLK3, NIBAN2, SEMA4D, EGFR, VSTM2L, FAIM2, HIPK3,
PLA2G3, BDNF, SUPV3L1, MEF2C, CTNNB1, PLK1, PAGE4, ITGB1, PRKCA, TSC22D1, PHB2, CD27, PRKCI, SPRY2, NOTCH2, RAMP2, CCND2, RELA, RASA1, NUAK2, WNT1, FFAR4
